# PMC8044356-Table 1.docx-0-ERG ERG

Organism: Homo sapiens
Source: Enrichr library Rummagene transcription factors
Set type: gene sets mined from supplementary tables of open-access papers
Resource: https://rummagene.com/

Genes (62):
- FOXA1 (forkhead box A1)
- FGFR4 (fibroblast growth factor receptor 4)
- ERRFI1 (ERBB receptor feedback inhibitor 1)
- HAVCR2 (hepatitis A virus cellular receptor 2)
- FOXO3 (forkhead box O3)
- GNAQ (G protein subunit alpha q)
- FAS (Fas cell surface death receptor)
- FANCC (FA complementation group C)
- GATA3 (GATA binding protein 3)
- GNA13 (G protein subunit alpha 13)
- HRAS (HRas proto-oncogene, GTPase)
- HDAC2 (histone deacetylase 2)
- GNAS (GNAS complex locus)
- FOXA2 (forkhead box A2)
- FBXW7 (F-box and WD repeat domain containing 7)
- ETV1 (ETS variant transcription factor 1)
- FGF12 (fibroblast growth factor 12)
- FGFR3 (fibroblast growth factor receptor 3)
- FANCM (FA complementation group M)
- GREM1 (gremlin 1, DAN family BMP antagonist)
- FRK (fyn related Src family tyrosine kinase)
- H1-2 (H1.2 linker histone, cluster member)
- FGF4 (fibroblast growth factor 4)
- FGF3 (fibroblast growth factor 3)
- FLT3 (fms related receptor tyrosine kinase 3)
- GALNT12 (polypeptide N-acetylgalactosaminyltransferase 12)
- GRM3 (glutamate metabotropic receptor 3)
- FH (fumarate hydratase)
- GATA6 (GATA binding protein 6)
- ESR1 (estrogen receptor 1)
- GATA4 (GATA binding protein 4)
- H3-5 (H3.5 histone)
- FOXL2 (forkhead box L2)
- HNF1A (HNF1 homeobox A)
- FLCN (folliculin)
- HDAC3 (histone deacetylase 3)
- FGF6 (fibroblast growth factor 6)
- FANCL (FA complementation group L)
- FOXP1 (forkhead box P1)
- FANCA (FA complementation group A)
- FGF23 (fibroblast growth factor 23)
- GNA11 (G protein subunit alpha 11)
- FUBP1 (far upstream element binding protein 1)
- GATA1 (GATA binding protein 1)
- FGFR2 (fibroblast growth factor receptor 2)
- GSK3B (glycogen synthase kinase 3 beta)
- HDAC6 (histone deacetylase 6)
- HDAC1 (histone deacetylase 1)
- HGF (hepatocyte growth factor)
- GATA2 (GATA binding protein 2)
- FGFR1 (fibroblast growth factor receptor 1)
- TENT5C (terminal nucleotidyltransferase 5C)
- EZH2 (enhancer of zeste 2 polycomb repressive complex 2 subunit)
- FGF19 (fibroblast growth factor 19)
- H2BC5 (H2B clustered histone 5)
- H3-3A (H3.3 histone A)
- FLT1 (fms related receptor tyrosine kinase 1)
- FANCG (FA complementation group G)
- FGF14 (fibroblast growth factor 14)
- GABRA6 (gamma-aminobutyric acid type A receptor subunit alpha6)
- FLT4 (fms related receptor tyrosine kinase 4)
- FGF10 (fibroblast growth factor 10)

Study: PMC8044356
